Organism: Mus musculus
Source: MSigDB 2026.2.Mm, Mammalian Phenotype Ontology

Members (6):
- Ndufs4 (NADH:ubiquinone oxidoreductase core subunit S4)
- Pcbd1 (pterin 4 alpha carbinolamine dehydratase/dimerization cofactor of hepatocyte nuclear factor 1 alpha (TCF1) 1)
- Hnf1a (HNF1 homeobox A)
- Atp8a2 (ATPase, aminophospholipid transporter-like, class I, type 8A, member 2)
- Spr (sepiapterin reductase)
- Pah (phenylalanine hydroxylase)

Gene list: MP_INCREASED_CIRCULATING_PHENYLALANINE_LEVEL
increase in the amount per unit of blood of phenylalanine (2-amino-3-phenylpropanoic acid), an essential alpha-amino acid that is the precursor of tyrosine, the monoamine neurotransmitters dopamine, norepinephrine and epinephrine, and the skin pigment melanin
Exact source: MP:0030670
